Organism: Caenorhabditis elegans
Source: WormEnrichr library GO Biological Process AutoRIF Predicted zscore
Set type: genes predicted for the term from their co-expression with genes already linked to it

Genes (200):
afd-1, agr-1, ags-3, ajm-1, alg-1, apb-1, apl-1, arrd-25, asd-2, atf-2, atf-6, attf-4, B0286.1, B0353.1, bam-2, bed-2, C02B10.3, C05A9.2, C05E11.3, C11E4.6, C16H3.3, C17H11.6, C33D9.6, C34F6.9, C35E7.4,
casc-3, cbp-1, cdh-9, ceh-20, cey-1, chd-7, cst-1, ctn-1, cwn-2, daf-19, ddr-2, dep-1, dgk-2, dgn-1, dhcr-7, din-1, dip-2, dlg-1, dmd-6, dmd-7, dpy-21, dpy-27, dsh-1, dys-1, eat-16,
ebax-1, efn-2, egl-30, egl-44, elt-3, elt-6, epc-1, epn-1, F09C8.2, F10G8.8, F11D5.1, F14B4.1, F20C5.6, F26F12.3, F33G12.6, F43B10.1, F52G3.1, F53B3.5, F57A8.1, F57G12.1, F58H1.5, F59C12.3, faxc-1, flcn-1, fln-2,
frm-2, ftt-2, gei-4, gldi-4, goa-1, grdn-1, his-71, hlb-1, hlh-30, hpk-1, hrpa-2, iff-2, igcm-3, inx-5, irx-1, jmjd-3.1, jph-1, K04B12.2, K09F5.6, kal-1, kin-20, ldb-1, let-19, let-526, let-60,
lgl-1, lin-1, lin-17, lin-59, lin-66, lit-1, lrch-1, lron-11, M03D4.4, madd-2, magu-2, magu-4, mec-8, mig-10, mig-15, miz-1, myrf-2, ncam-1, ncx-3, nhr-25, nhr-46, nlr-1, nra-3, nsy-1, nsy-4,
obr-3, pac-1, pat-9, pes-4, pha-4, plr-1, plx-2, pmk-3, pptr-1, pqn-53, pros-1, ptp-1, ptp-3, ptrn-1, puf-9, R02D5.1, R03H10.2, R04E5.8, R148.5, rgl-1, rho-1, rsbp-1, sax-3, scd-1, sdn-1,
sdpn-1, set-19, shn-1, skr-21, sma-9, smp-1, somi-1, spc-1, spv-1, sup-12, sup-37, syd-2, syd-9, syg-2, sym-2, T09B4.5, T14B1.1, T19C3.4, T28D6.4, T28F4.1, tag-278, tbx-2, tlp-1, tmc-2, tmem-184,
toca-1, tsp-14, tsp-17, ttbk-7, ttx-1, ttyh-1, unc-112, unc-115, unc-129, unc-5, unc-6, unc-62, unc-70, unc-73, unc-83, unc-97, vab-23, vab-3, W03G11.4, W06H8.6, wrk-1, Y67D8C.9, zag-1, zfp-1, ZK287.1

Gene list: regulation of transcription regulatory region DNA binding (GO:2000677)
